muscle fiber development
Homo sapiens, miEAA, miRPathDB GO Biological process mature

microRNAs (11):
- hsa-miR-125a-5p
- hsa-miR-126-3p
- hsa-miR-128-1-5p
- hsa-miR-128-2-5p
- hsa-miR-184
- hsa-miR-200b-3p
- hsa-miR-200c-3p
- hsa-miR-206
- hsa-miR-29b-3p
- hsa-miR-29c-3p
- hsa-miR-429
